# Selective Tooth Agenesis 10

Organism: Rattus norvegicus
Source: Rat Genome Database disease ontology annotations
Evidence codes: ISO sequence orthology

Agenesis of multiple teeth of the permanent dentition caused by homozygous or compound heterozygous mutation in the TSPEAR gene on chromosome 21q22.

Genes annotated directly (1):
- Tspear (thrombospondin-type laminin G domain and EAR repeats): ISO from OMIM; ISO from ClinVar PMID:22678063

Identifier: DOID:9003044
Synonyms: STHAG10
Parent terms: is a tooth agenesis
